NR5A1 (human)
Homo sapiens, Enrichr library TRANSFAC and JASPAR PWMs

Set type: genes with a predicted binding motif of a transcription factor near the promoter
Resource: http://jaspar.genereg.net/html/DOWNLOAD/

Genes (1389):
A4GNT, AADAC, ABAT, ABCB11, ABCB6, ABCC11, ABCC3, ABCC4, ABCC8, ABCC9, ABCG1, ABHD3, ABL2, ACAD9, ACADL, ACBD6, ACCS, ACER1, ACMSD, ACOT2, ACOX3, ACP3, ACSBG1, ACSS2, ACTN3,
ACTR10, ACTRT2, ADAMTSL1, ADCY2, ADCYAP1R1, ADD3, ADGRA2, ADGRF1, ADH1A, ADIPOR1, ADNP2, ADPGK, AGTR1, AIF1, AIFM1, AIFM3, AIMP1, AIPL1, AK3, AK5, ALAS2, ALDH1A2, ALDH3B1, ALDH4A1, ALDH8A1,
ALG2, ALMS1, ALPI, ALS2CL, ALX4, AMELY, AMFR, AMHR2, AMY2A, ANGPT2, ANGPTL3, ANKFN1, ANKRD23, ANKRD24, ANKRD34C, ANKUB1, ANXA11, ANXA6, AOC2, AP1B1, AP3B2, AP5Z1, APBB3, APLNR, APOE,
APOL3, APOL6, APPL1, ARFGAP2, ARHGAP23, ARHGAP28, ARHGAP4, ARHGAP44, ARHGEF28, ARHGEF33, ARIH2OS, ARL13A, ARL5A, ARPP21, ARRDC4, ASAH1, ASAP3, ASB1, ASB16, ASCC1, ASCC3, ASTN2, ASZ1, ATF1, ATF7IP2,
ATL1, ATL3, ATP13A4, ATP5F1A, ATP5MC3, ATP5PB, ATP6AP2, ATP6V0D1, ATP6V1F, ATP8A2, ATPSCKMT, ATXN1, ATXN3, ATXN3L, AURKA, AURKC, AVPR1A, AWAT2, BABAM2, BANF2, BANP, BATF, BAZ1A, BCAR1, BCL6,
BCL9L, BEND6, BEST1, BIN2, BLNK, BLOC1S3, BLTP2, BMF, BPIFB1, BRCC3, BRD7, BRD8, BRWD1, BTBD3, BTBD9, BTN2A2, BUD23, C10orf105, C10orf120, C11orf58, C11orf65, C11orf86, C1ORF15-NBL1, C1orf226, C1QL2,
C1QTNF3, C1QTNF7, C2CD2, C2CD4A, C3orf18, C3orf22, C4BPB, C6, C6orf141, C9orf153, CA7, CABIN1, CABLES2, CABP7, CACFD1, CACTIN, CALB1, CALB2, CALD1, CALML3, CAMK2N1, CAMK2N2, CAPN11, CAPN7, CAPZA3,
CARD6, CARMIL1, CASP6, CATSPERB, CBLL1, CCDC107, CCDC127, CCDC39, CCDC68, CCDC77, CCDC78, CCDC8, CCK, CCL14, CCL19, CCM2L, CCNB1IP1, CCS, CCSER2, CD1D, CD274, CD300LD-AS1, CD3D, CD44, CD47,
CD52, CD53, CD63, CD99L2, CDCP2, CDH16, CDH18, CDK1, CDK10, CDK9, CDKAL1, CDR2, CDY1, CDY1B, CEACAM1, CEBPB, CELF6, CEP63, CERT1, CES2, CES3, CFAP45, CFAP70, CFAP96, CGA,
CHD2, CHID1, CHMP5, CHORDC1, CHPF2, CHRD, CHST12, CIBAR2, CILK1, CIMAP1D, CISD3, CKAP2, CKAP4, CLCA1, CLDN2, CLDND2, CLEC14A, CLEC4G, CLEC4M, CLEC5A, CLMB, CLMP, CLRN1, CLUH, CLUL1,
CNBP, CNOT10, CNOT2, CNTF, CNTN3, CNTNAP1, CNTNAP5, COG4, COG5, COL3A1, COL6A6, COLQ, COMMD5, COMMD6, CORO2B, CPA4, CPNE1, CPTP, CR2, CRB2, CREB3, CREM, CRK, CRTC2, CRYGB,
CSAG1, CSE1L, CSF2, CSF3, CST5, CSTA, CTRC, CXCL13, CXCR1, CXorf58, CYB5R4, CYCS, CYP11A1, CYP11B2, CYP26A1, CYP2C8, CYP3A43, CYTH3, CYYR1, DAND5, DAZAP2, DCAF16, DCAF6, DCLRE1C, DCP1B,
DDO, DDX1, DDX17, DDX31, DDX42, DDX52, DDX55, DEDD2, DEFB1, DEFB104A, DEFB104B, DEFB123, DENND2B, DENND5A, DEPDC5, DGKG, DHRS3, DHRS7, DIAPH3, DIP2C, DLG2, DLGAP4, DMKN, DMTN, DNAAF11,
DNAAF5, DNAH11, DNAH14, DNAI4, DNAI7, DNAJB13, DNAJB4, DNAJC2, DNAJC4, DNAJC5B, DNPH1, DOCK10, DOK2, DPH3, DPM3, DPYSL5, DQX1, DROSHA, DRP2, DTNA, DTNBP1, DUOXA1, DUSP10, DUSP23, DYRK1A,
E2F3, ECT2L, EDA2R, EFCAB9, EFNB3, EGFL6, EIF3F, EIF3K, EIF4A2, EIF4E3, EIF4EBP1, EIF4G1, ELF2, ELL2, ELMO2, ELN, EMC4, EMILIN1, EMILIN3, EML2, EMP3, ENPEP, ENTPD1, EPB41L2, EPDR1,
EPM2A, EPS15, ERGIC2, ERGIC3, ESF1, ESRRA, ESYT2, ETFRF1, EVA1A, EXOC1, EXOC5, EYS, F11, F2RL2, FAAH2, FAM110D, FAM156B, FAM174A, FAM184A, FAM234A, FAM241A, FAM76A, FAM78B, FANCD2, FARSA,
FAT3, FBLIM1, FBRS, FBXL21P, FBXO40, FCER1G, FCRL2, FCRL4, FCRL5, FERMT1, FGD4, FGF20, FHIT, FIP1L1, FKBP1A, FKBP2, FLG, FLG2, FMO1, FMO2, FNDC3A, FOLH1B, FOXK2, FRA10AC1, FRMD6,
FRY, FSTL4, FTHL17, FUCA2, FUT8, FXR2, FXYD4, FZD4, G0S2, G3BP2, G6PC2, GAA, GABPA, GABRB1, GABRB2, GABRQ, GALT, GAR1, GARIN1B, GAS7, GATA1, GATB, GATC, GBP2, GBP5,
GC, GCFC2, GDAP1L1, GDF15, GFM2, GGNBP2, GIPR, GJB1, GK, GKAP1, GLB1L, GLB1L3, GLG1, GLP1R, GLRA1, GLRX, GLT6D1, GLTPD2, GLYAT, GMPPA, GNAL, GNAT1, GNPAT, GNS, GOLPH3L,
GOPC, GOT2, GPATCH4, GPBP1, GPC6, GPM6A, GPR12, GPR155, GPR183, GPR52, GPR85, GPSM2, GPT2, GPX2, GRAMD2B, GRAMD4, GRAP2, GRB10, GREB1, GRIA3, GRINA, GRK2, GRM5, GSN, GSTM3,
GTF2IRD1, H2AX, H3C7, HABP2, HACL2, HAGH, HBG1, HBG2, HBZ, HCN2, HCRTR1, HEMK1, HEPH, HERC1, HERPUD1, HHLA2, HIBCH, HINT1, HIVEP1, HK1, HNF4A, HNRNPU, HOXB13, HOXC10, HOXC13,
HOXD8, HPGD, HPRT1, HRG, HS3ST5, HSD11B2, HSD17B12, HSD3B2, HSD3B7, HSPA9, HSPD1, HTR3A, HTR4, HTRA2, HUS1, HYAL1, HYAL3, HYAL4, ICAM4, ICE1, IDO1, IDS, IFITM3, IFNA1, IFNA10,
IFNA5, IFT81, IGF1, IL12RB2, IL1B, IL1R2, IL1RN, IL22RA2, IL33, IL33R, IL9R, ILRUN, IMPDH1, INHBC, INO80C, INPP5J, INSL4, IPO7, IRX6, ITGA2, ITGAX, ITLN2, JAK1, JAML, JPH1,
KALRN, KATNBL1, KCNE1, KCNE2, KCNE4, KCNG4, KCNH4, KCNH5, KCNIP4, KCNK1, KCNK10, KCNN3, KCTD1, KCTD19, KDM5C, KHDRBS3, KIAA0040, KIAA0586, KIF3A, KIF9, KIFAP3, KIN, KLC4, KLF6, KLF8,
KLK1, KLRC2, KLRC3, KLRD1, KMO, KNOP1, KNSTRN, KPNA3, KPNA4, KPNB1, KRT13, KRT16, KRT23, KRT26, KRT28, KRT40, KRT73, KRT74, KRT9, KRTAP11-1, KRTAP2-4, KRTAP21-3, KRTAP4-1, KRTAP4-4, KRTAP9-2,
LAMB2, LAMB4, LAMC2, LAMTOR3, LCA5, LCE3E, LDHB, LDLR, LDLRAP1, LEKR1, LEMD3, LETM2, LGALS13, LGALS14, LGALS16, LHB, LILRB2, LIMK2, LINC01465, LINC03042, LIPJ, LIPT1, LMAN1L, LMBRD2, LOC390595,
LOC642597, LONRF3, LOXHD1, LPXN, LRIG2, LRIG3, LRIT3, LRP11, LRRC1, LRRFIP1, LRRTM1, LRRTM3, LRRTM4, LSM10, LSM7, LTF, LUZP4, MAGEA11, MAGEA2B, MAGEA4, MAGEA9, MAGEA9B, MAGEB1, MAGEB2, MAGI1,
MAMDC4, MANEAL, MAP2, MAP3K12, MAP3K21, MAPKAP1, MARCKSL1, MAT1A, MATN1, MATR3, MBD3L1, MC2R, MCF2, MCM6, MCPH1, MCTP1, MED30, MEIS2, MEP1A, MEP1B, MESD, METAP1D, METAP2, METTL14, METTL18,
MFSD8, MGA, MGAT4A, MGAT4B, MICOS10, MINK1, MITF, MLST8, MMADHC, MMP17, MMP20, MMP9, MNDA, MOBP, MOGAT3, MOV10L1, MPHOSPH9, MPV17, MRAP2, MRO, MROH7, MRPL14, MRPL17, MRPL49, MRPL57,
MRPL9, MRPS18A, MRPS21, MRPS27, MRPS6, MRTFB, MS4A1, MS4A4A, MSI2, MSN, MT1B, MT1X, MTHFD2L, MTMR12, MTMR4, MTMR8, MTRF1L, MTRNR2L7, MTRR, MTUS1, MUC13, MUL1, MX1, MYF6, MYH8,
MYPOP, MYRF, NAA10, NAALADL1, NACA2, NADK, NAF1, NARF, NBPF11, NBPF4, NCALD, NCF1, NCF4, NCK2, NCOA7, NCSTN, NDUFA8, NDUFAF4, NDUFAF7, NDUFB9, NDUFC1, NEK11, NEK3, NEK6, NEK9,
NET1, NETO2, NFE2, NFIB, NFS1, NFXL1, NFYC, NHLH1, NIBAN1, NIBAN2, NKAIN1, NKAPD1, NLN, NLRC4, NLRP3, NMI, NMT1, NMT2, NOL11, NONO, NOP2, NPHS2, NPPA, NPTX2, NPY5R,
NR0B1, NR0B2, NRF1, NRG1, NRXN3, NSG2, NT5C3B, NTF3, NTM, NTNG2, NUBP1, NUDT16, NUDT22, NUDT3, NUP42, NUTM1, NXF3, OAZ3, OBP2A, OC90, ODAM, ODR4, OGFOD1, OOSP2, OR2B3,
OR3A2, OR52K2, OR9Q2, ORC1, OSBPL10, OSBPL7, OSBPL9, OTOR, OTUD5, OXT, P2RX1, P2RY6, P3H4, PABPC1L2B, PABPC4L, PACC1, PAEP, PAGE5, PANK1, PAPPA2, PAQR7, PCBP1, PCDH11X, PCDH20, PCDHA9,
PCDHB5, PCGF3, PCM1, PCNP, PCYT1A, PDCD4, PDE11A, PDE3A, PDE4B, PDE4DIP, PDE6B, PDGFRB, PDK1, PDZD2, PES1, PEX13, PEX39, PEX7, PFDN5, PFKFB3, PGC, PGLYRP2, PGLYRP3, PGM1, PHACTR2,
PHACTR4, PHAX, PHF5A, PHF6, PHLDB2, PI16, PIAS2, PICALM, PIGY, PIK3AP1, PIK3C2A, PIK3C2B, PIK3C2G, PILRA, PIN4, PIP4K2A, PIP5K1C, PITX2, PITX3, PKHD1, PKHD1L1, PKLR, PKP1, PLAAT4, PLAC8,
PLCE1, PLCH1, PLGLB1, PLGLB2, PLPP1, PLXNA4, PLXNB1, PLXNB3, PNLIPRP2, PNLIPRP3, PNMA3, PNPLA3, PNPLA4, PNPLA8, PNPT1, POGLUT3, POGZ, POLR1C, POLR3B, POLR3E, POP7, POT1, PPIL6, PPL, PPM1E,
PPM1K, PPP1R12A, PPP1R16B, PPP1R1A, PPP1R26, PPP1R42, PPP5C, PRDM4, PRG3, PRKAA1, PRKAA2, PRL, PRM1, PRMT1, PRMT2IP, PRND, PROK1, PROM1, PRR16, PRR9, PRRC2C, PRSS37, PRUNE1, PSMA7, PSMB2,
PSMC3IP, PSMD14, PSTPIP2, PTAFR, PTGIR, PTGR1, PTPN7, PTRH1, PURB, PURG, PWWP2A, PYGB, QPCT, RAB11FIP1, RAB1B, RAB20, RAB23, RAB33A, RAB39B, RABGAP1L, RACGAP1, RAD54L, RAMAC, RANBP3L, RAP1A,
RAP1GAP, RAPGEF4, RARA, RARB, RASGRP2, RASGRP3, RASL10A, RASL11A, RASSF1, RASSF8, RAX2, RBFOX1, RBM12B, RBMXL2, RBP7, RBPMS2, RCAN1, RCAN2, RCAN3, REST, RGMA, RGS1, RGS4, RGS7, RHCE,
RHD, RIGI, RIMBP3, RIOX2, RIPK2, RMDN2, RMI2, RNASE11, RNASE12, RNASEH2A, RNASEK, RNF128, RNF133, RNF175, RNF43, ROPN1L, RPAP2, RPAP3, RPL21, RPL36A, RPL36A-HNRNPH2, RPL3L, RPL6, RPS18, RPS27,
RPS6KA1, RS1, RSAD2, RSPH4A, RSPH6A, RTF2, RTTN, RUNX1T1, RUSC1, RXRB, S100A5, S100A9, SAFB, SAGE1, SAMD13, SCAMP3, SCAND1, SCG5, SCGN, SCIN, SCN3A, SCOC, SCP2, SDHD, SEC11A,
SEC11C, SEC14L2, SEC14L4, SEC16B, SELENOP, SEMA3E, SENP1, SEPHS2, SERBP1, SERPINA4, SERPINA7, SERPINA9, SERPINB7, SERPINE2, SF3A2, SF3B1, SFMBT1, SFT2D3, SFTPB, SGCD, SH2B3, SH3GLB2, SHD, SHISA4, SHISAL2B,
SHROOM1, SI, SIGLEC11, SIPA1, SIRT6, SIVA1, SLC12A1, SLC13A4, SLC15A2, SLC16A13, SLC17A3, SLC17A6, SLC17A9, SLC18B1, SLC19A4P, SLC20A1, SLC22A20P, SLC22A23, SLC25A20, SLC25A36, SLC2A2, SLC2A6, SLC30A7, SLC35A5, SLC35G5,
SLC35H1, SLC36A2, SLC38A3, SLC38A4, SLC38A9, SLC41A3, SLC43A1, SLC47A1, SLC4A11, SLC4A3, SLC4A8, SLC5A3, SLC5A7, SLC67A2, SLC6A1, SLC6A20, SLC8A1, SLC8A3, SLC9A1, SLC9A3, SLC9A4, SLCO2A1, SLF2, SMAD1, SMAD7,
SMARCAD1, SMARCC2, SMARCD3, SMIM12, SMIM24, SNRNP48, SNX20, SOAT2, SOCS1, SOCS5, SORBS1, SORBS2, SORBS3, SOWAHD, SP110, SPACA1, SPAG9, SPATA17, SPATA31C2, SPATA31H1, SPATC1, SPIB, SPIN4, SPINK5, SPINK7,
SPINK9, SPINT4, SPN, SPRR1A, SPRR1B, SPRYD7, SPSB2, SPTBN2, SPTLC1, SPTSSA, SQSTM1, SRA1, SRCAP, SRPK2, SRXN1, SSBP1, SSH1, SSMEM1, ST8SIA5, STAR, STARD8, STMP1, STPG2, STRAP, STS,
STX7, SULT1A1, SUMO4, SUSD4, SYNE1, SYNPO, SYNRG, SYP, SYS1, SYT12, SYT14, SYT2, SYT3, TAAR5, TAC3, TAF7L, TAOK2, TARBP2, TARS1, TAS2R13, TAS2R3, TAS2R7, TBC1D12, TBC1D14, TBC1D7,
TBC1D8, TBCEL, TBX6, TCAF1, TCF20, TDRD1, TENT5B, TERF1, TESC, TEX10, TEX36, TEX9, TF, TFIP11, TFRC, THPO, THRA, THRAP3, TIGD3, TIMM8B, TINAG, TKT, TKTL2, TLCD1, TLE5,
TLX3, TM4SF1, TM4SF18, TMC5, TMC7, TMCC1, TMEM141, TMEM161B, TMEM163, TMEM174, TMEM185A, TMEM209, TMEM215, TMEM217, TMEM218, TMEM223, TMEM230, TMEM233, TMEM252, TMEM260, TMEM40, TMEM72, TMEM82, TMOD2, TMSB10,
TMSB15A, TNFAIP6, TNFRSF11B, TNNT1, TNR, TNS3, TONSL, TOR1A, TP53BP1, TPRX1, TRAF1, TRAF5, TRAPPC13, TRAPPC3L, TREML2, TRIM34, TRIM58, TRIM9, TRPT1, TSGA10, TSNAX, TSR1, TSTD2, TTC4, TTC8,
TTI2, TTLL7, TUBA4A, TUT1, TWIST1, TWNK, TXLNA, TXLNB, TYMSOS, TYSND1, UBAP2L, UBE2A, UBE2Q1, UBE2S, UBP1, UBR5, UBXN8, UEVLD, UGP2, UGT2B10, UGT2B11, UGT2B28, UGT2B4, UNC45B, UNC5B,
UPF2, USP46, USP48, UTP23, UTS2, VAPA, VASP, VEZF1, VMO1, VPS13A, VPS51, VPS52, VRK1, VWA5B1, WASF3, WBP1L, WDFY3, WDHD1, WDPCP, WDR1, WDR20, WDR4, WDR64, WDR74, WFDC10A,
WFDC10B, WNT5B, WWP2, XKR6, XKRX, XPO4, XPO5, XPR1, XRCC2, XRRA1, XYLT1, YES1, YIPF1, YWHAH, YWHAH-AS1, ZBTB2, ZBTB22, ZBTB26, ZC2HC1B, ZC3H11A, ZDHHC24, ZDHHC3, ZEB1, ZFP69B, ZFPM1,
ZFYVE28, ZIC4, ZNF124, ZNF140, ZNF154, ZNF184, ZNF205, ZNF214, ZNF219, ZNF230, ZNF232, ZNF239, ZNF274, ZNF320, ZNF322, ZNF384, ZNF407, ZNF426, ZNF436, ZNF439, ZNF471, ZNF490, ZNF526, ZNF527, ZNF529,
ZNF556, ZNF596, ZNF610, ZNF630, ZNF641, ZNF695, ZNF821, ZNF830, ZNG1A, ZPBP, ZRANB1, ZSCAN26, ZSWIM3, ZSWIM5
